# PTEN HAMARTOMA TUMOR SYNDROME

Organism: Homo sapiens
Source: Enrichr library Jensen DISEASES Curated 2025
Set type: genes associated with a disease
Resource: http://diseases.jensenlab.org/

Genes (9):
SDHC, AKT1, PIK3CA, PTEN, SEC23B, WWP1, SDHD, SDHB, KLLN
